Borst-Jadassohn intraepidermal carcinoma
Homo sapiens, DISEASES (Jensen lab), knowledge channel; confidence from 1 to 5

Identifier: DOID:7039
Synonyms: clonal Bowen's disease; intraepidermal epithelioma of Jadassohn
Parent terms: is a skin carcinoma

Genes annotated directly (5):
- ACTB (actin beta): confidence 2, AmyCo
- KRT5 (keratin 5): confidence 3, AmyCo
- ACTG1 (actin gamma 1): confidence 2, AmyCo
- KRT14 (keratin 14): confidence 3, AmyCo
- KRT1 (keratin 1): confidence 3, AmyCo
